Organism: Homo sapiens
Source: miEAA, miRWalk GO mature

microRNAs (27):
hsa-miR-335-5p hsa-miR-744-3p hsa-miR-320b hsa-miR-93-3p hsa-miR-18a-5p hsa-let-7b-5p hsa-miR-615-3p hsa-miR-155-5p hsa-miR-34a-5p hsa-miR-324-3p hsa-miR-16-5p hsa-miR-122-5p hsa-miR-30e-5p hsa-miR-331-3p hsa-miR-744-5p hsa-miR-935 hsa-miR-222-3p hsa-miR-877-3p hsa-miR-185-5p hsa-miR-17-5p hsa-miR-196a-5p hsa-miR-1914-3p hsa-miR-342-3p hsa-miR-98-5p hsa-miR-18a-3p
hsa-miR-92a-3p hsa-miR-320a-3p

microRNA set: GO0009306 protein secretion
